# Respiratory system_CT1_Interstitial macrophage

Organism: Homo sapiens
Source: Harmonizome dataset HuBMAP ASCT+B Annotations
Set type: cell type
Association: gene-cell type associations from curated genetic association studies
Measurement: association by various assays and literature curation

Genes (14):
- SIGLEC1 (sialic acid binding Ig like lectin 1)
- CD68 (CD68 molecule)
- STAB1 (stabilin 1)
- CORO1A (coronin 1A)
- CD53 (CD53 molecule)
- ITGAM (integrin subunit alpha M)
- CX3CR1 (C-X3-C motif chemokine receptor 1)
- CD163 (CD163 molecule)
- FOLR2 (folate receptor beta)
- PTPRC (protein tyrosine phosphatase receptor type C)
- CD36 (CD36 molecule (CD36 blood group))
- IGSF21 (immunoglobin superfamily member 21)
- MRC1 (mannose receptor C-type 1)
- CD86 (CD86 molecule)

Link: http://purl.obolibrary.org/obo/CL_4033043
